Organism: Homo sapiens
Source: Harmonizome dataset GO Biological Process Annotations 2023
Set type: biological process
Association: gene-biological process associations from curated gene annotations
Measurement: association by literature curation

Genes (1):
- WNT7B (Wnt family member 7B)

Gene set: lobar bronchus development
The biological process whose specific outcome is the progression of a lobar bronchus from an initial condition to its mature state. This process begins with the formation of the lobar bronchus and ends with the mature structure. The lobar bronchus is the major airway within the respiratory tree that starts by division of the principal bronchi on both sides and ends at the point of its own subdivision into tertiary or segmental bronchi. (Gene Ontology, GO_0060482)
Link: http://amigo.geneontology.org/amigo/term/GO_0060482
